periventricular stratum of r8Tr
Mus musculus (genes given as human orthologs), Harmonizome dataset Allen Brain Atlas Adult Mouse Brain Tissue Gene Expression Profiles

Set type: tissue
Association: gene-tissue associations by differential expression of gene across tissues
Measurement: gene expression by in situ hybridization

High expression (604):
GABRR2, WFIKKN1, SIGLEC9, TM9SF2, PUS7, HOXA2, DCDC1, KCNA5, ADSS2, WT1, CUL4B, NFATC2IP, SLC35B1, LHFPL2, EIF3H, PRKAR1B, CAPN7, ASB2, SARAF, NOP10, SYCP3, BICD1, SLC30A7, CFDP1, SPINT4,
OR51T1, ITPRIP, NSDHL, ZNF704, A4GALT, PAX4, NRSN2, UCHL1, LEPROT, BTRC, MKKS, OAT, SHOC2, COL8A1, TAGLN2, ING1, MIER3, RAB2A, MISO1, PRPF3, PSMF1, RBMS3, PAFAH1B3, LCN6, NPFF,
ZFTRAF1, RS1, VSIG1, FASN, NRL, HAUS1, PARG, KLF1, INMT, PRORP, OR10C1, BHMT2, SMIM23, ARHGEF10L, NTRK1, PANX1, DDX11, LRRIQ4, WDR70, JAG2, LASP1, VRTN, ANKRD61, PTGR2, PLAAT5,
MGAM, SCN9A, LRP1B, PCDHGB1, ADAP2, IQCH, LEMD3, FECH, KLHDC10, NPR3, PDE3B, CCDC154, CISD3, NDUFC1, PSEN1, SEMA6D, ATP13A2, PCSK4, RAB23, EIF2S3, TMPRSS11F, GAN, HYAL2, MRTO4, KAT5,
SNX3, RBM3, TARM1, HMOX1, FIMP1, GYG1, MAST2, IFNE, UHMK1, OLIG3, FUNDC1, TXN, ADPRH, TMX1, SLURP1, BIVM, MCTS1, PIGX, LRRC52, HMX1, RBIS, HYPK, TPRG1L, AKR1B1, RGN,
MPZ, TASL, STAR, FOXO4, PHF6, TYW3, LRRC47, BEND3, COL13A1, MUL1, MAPK11, UGT1A6, COG5, LMX1A, TRIM66, ZNF251, AGTPBP1, ACACA, CEP164, C1GALT1C1, FZD10, TAFAZZIN, CFAP36, EIF3K, DSC2,
RRM2B, MITF, DYDC2, PPFIBP2, TMEM208, ZNF827, GPI, FOXI2, TMEM192, POLDIP2, ATP10B, SDR16C5, ELAVL1, UBFD1, GHR, IFT74, GATAD1, BBS1, KL, DDRGK1, LGALS4, SERAC1, ATP9B, GREB1L, SCAPER,
PKD1L2, NODAL, ZNF846, PTBP2, PACSIN3, SNAP23, KMT2A, HIGD2A, DHX37, LRRC34, FDPS, SUPT16H, ARMCX5, NFRKB, STAB2, ACAT1, MPHOSPH8, MAP4K2, LCN10, F11R, ETV3, PIK3C3, TAS2R38, ACP1, UNC93A,
FAM53C, SRI, FAM217A, PNMA8B, TAFA5, ZNF142, CADM1, LRRC72, ZNF616, RUSF1, FSAF1, SRP68, MGRN1, ZIC3, LZTFL1, RACK1, ADAMTS6, TMT1A, REM1, MTHFD2L, TBATA, MRPS25, RAB29, TGFB1, NCAPH2,
CSGALNACT2, LRP5, KCNJ14, TTC34, RABGAP1, RPL23, RLIG1, GADD45GIP1, METTL27, LRRC8E, TAAR9, HDHD3, EMC8, KRT35, MSGN1, USP22, CLCN3, PPP2R3C, MARS1, MMUT, CACUL1, SCGN, ARHGEF16, ELF3, EEF1A1,
APOA5, ALMS1, XPNPEP2, FMN1, SRP19, TLR7, ABHD12, TAF7L, PARVA, GAL3ST2, SMARCA5, PLEKHN1, PATE2, SAT2, KCP, DNAH6, ST8SIA4, LIG1, UTS2B, ID1, LRRC58, SLC35H1, CHM, FAM170A, CECR2,
SLC6A16, TMTC3, PLEKHB2, RBM47, PRSS38, NUS1, LY6G6C, GPR139, MSRB3, MAP2K7, FKBP7, LAMB1, IPO8, ANTKMT, KDM2A, GPATCH11, GFRAL, ADAM9, MTMR2, MFAP5, CATSPER2, CIMAP1A, AZIN2, ADAMTSL4, INTS11,
VIT, PEX11B, SLC39A6, NDST2, PSMD1, MAGED1, SLC23A3, YWHAZ, CAPN1, CELSR1, FAM227A, RAB22A, RBPJL, AICDA, CHEK2, ATG14, MET, RCAN3, ALDH1A3, SELENON, TAMM41, EME1, APCS, PHKG2, JAK3,
AIF1, TMOD3, SNX32, RUVBL1, CCDC38, WIF1, HOXB2, UAP1, TYMP, MAVS, UTP14A, ZNF786, SACK1B, PARN, CCDC90B, ACSL3, RNF215, PHOX2A, PLEKHM1, SRPRA, CHID1, VPS37B, COG7, BPIFA3, CAPNS1,
CHRNB1, GAB1, ADAMTS10, RIT2, MOB4, ZMYM4, CEP57, CLEC10A, IFT22, ZFX, FZD4, UBE3C, SERPINA3, TRAPPC8, KPLCE, NRP2, EHD4, CTNNBIP1, RIIAD1, AP1M1, RB1CC1, EMC10, SPTSSA, MSL1, MICU3,
GPER1, IP6K1, IPMK, SRP54, SREBF1, FAU, TADA2B, SACK1E, MOCS2, NEK9, BORCS8, NDUFAF7, ARFGEF3, UQCC6, COPS6, MKNK2, MYOT, SNRNP40, SPMAP2, PLEKHA3, MAP4K5, ALX1, LAMA1, NUDT18, SLC9D1,
MOSPD3, SPIN1, EID1, HIGD1A, SYCE2, RPS26, LY6G6D, TMEM43, PACRG, TOR1AIP1, ARTN, WSB1, C12orf56, MPP1, NRSN1, EXOG, SLC4A2, CIB4, DNAJC9, UQCRFS1, MOCOS, TBC1D15, CLDND1, TUBB1, AIFM2,
WDR1, FAN1, CNDP2, ITPKB, KCNH2, TPD52L2, ANGPTL6, KRT32, ABHD8, KIF9, SNAPC1, SUDS3, GAS2L1, FLOT2, USP29, MAB21L2, NDUFS1, GEMIN5, PTCRA, WDR20, CHCHD4, CTRL, RRM1, RTL5, SPOCK2,
TMC7, ARHGEF17, SH2D1B, RHBDF1, HOXB5, POLR3E, SLC13A4, USP49, CREB3L2, SLC39A9, UBE2L3, ADAM19, LIPT2, LINGO4, ZFHX4, STX17, DCUN1D4, CAB39, NAE1, CNGB3, RGS10, KLK14, FGGY, CLN8, CHRM5,
IQCJ, DAO, SYNJ2BP, ARID5B, CACNA2D2, KLHDC2, PTOV1, ZNF341, SAXO1, GANAB, SDHB, PTDSS1, DNAAF9, RASGRP3, UPF3A, WRNIP1, GREM2, MYO7A, XPO6, CLTC, ASAH1, GLIPR2, LCMT2, MSMO1, NAT9,
AP3B2, TCFL5, PLAC8, LOC728392, SNX19, LAX1, METTL15, PIGT, NXF1, VPS35L, CKAP2L, BEST1, GTF2F1, CD80, DDT, GLT1D1, RNF168, TCIRG1, DEFB116, PLEKHG2, MRPL19, DMAC2L, IHO1, RHOV, ANKRD6,
FAM174A, DNTTIP2, RMDN3, NICN1, ALDH1A2, SMG1, GPRIN2, EVX1, DISP2, CCL11, CLINT1, SEC23A, S100A10, NACC1, TSHB, ERVFRD-1, HOXB3, MAP4K4, ARHGAP44, PEPD, TMEM139, IGSF23, MAST4, TRMT112, RBBP5,
CDC42BPB, VEGFB, LYSMD1, LAPTM4B, PSPN, UBR1, IGDCC4, SMAP2, PIDD1, PLEKHM2, C1QTNF9B, MICOS10, RCL1, EIF2S2, FLNA, RTRAF, CLPTM1, SYF2, PENK, IZUMO1R, YPEL4, CREBL2, MFRP, STK32A, C12orf43,
LAMC3, B3GAT3, ADGRG4, B4GALNT2, CST3, HM13, TMEM225, TTC33, LMOD3, YJU2B, SUPT3H, MGAT4B, TMCO1, DRAP1, DCHS1, DMBX1, RPN2, PRXL2B, MSH6, PTPN7, SLC24A4, H3C8, PRR32, CLEC4D, RPS11,
NMU, DNM1L, LRRC14, STIP1

Low expression (445):
NIPAL2, PCK2, CYP3A5, GYPC, TAGAP, CD40, GDPGP1, KMT5B, REEP3, KRAS, NOP16, GPR3, LYRM2, POLR1G, NABP2, RGMB, C11orf24, PLPPR5, NOX4, MCOLN2, ARSK, SCLY, YIPF5, CBX2, AIRIM,
CXCL17, APPBP2, DERL1, KCNK10, MACIR, TMT1B, AREG, CDC42EP1, EMP3, FMO2, MELTF, NMI, ALG3, FNDC7, PAN3, POLR2H, MICAL2, EIF3M, RNF180, RIOK2, SRPX2, ITGAV, ECHDC1, LOX, ARHGEF2,
EMC3, THAP1, CCDC181, UBE2M, FUBP1, E2F1, MAGEH1, RNFT1, TUBG2, LUC7L, WDR91, BROX, MYF6, KRT13, BKGD, GBP7, DHRS11, PADI6, CDC42SE1, LTV1, UBE2I, IDO2, TMEM174, ALDH3A2, FLCN,
DCAKD, GATD1, SYS1, GIMAP6, AUP1, NXT1, NXNL1, SSU72, ALAS1, APOC4, ARAF, XCR1, PLCL2, CPT1B, EIF3B, RHOU, NTMT1, BORCS7, NUP88, FANCD2, TSSK2, MED29, TEX13A, ITGB7, XRCC4,
SERBP1, HSD17B4, ECT2, NUDC, TLCD4, F2RL1, PLEKHO2, BSND, SNRNP70, CTSE, WASHC3, MTMR4, LMCD1, SMTNL1, NEK6, RPL27, GPR26, ARF6, ZCWPW1, METTL22, GPR4, MED27, CTSA, C10orf53, PRKD3,
POFUT3, FBP1, TSPAN9, INCA1, LMBR1, CHAC2, PHF23, ANAPC1, NUDT2, APIP, DEGS2, BLK, PIGL, RAB17, B9D2, RNF122, PLEKHF1, HHIPL2, AKAP10, HSD3B2, BSPRY, TTC8, RRH, EDF1, EDARADD,
MYL6B, ENG, VMAC, CNTROB, AZGP1, ABHD13, KDM3A, ZNF22, PGLYRP1, C6orf62, ACOXL, SCN5A, PRMT2IP, IL31RA, FGB, ELL, SLC19A3, MAK16, BTBD6, NUP42, SMIM24, VILL, STAMBP, RAB24, POLE2,
RP1L1, KANSL1, PKM, CCDC59, SSR3, TSPYL1, ZDHHC4, AGBL5, TMEM168, MTMR10, LYPLAL1, XRCC6, IGSF3, MPDU1, CFAP410, TRIM47, MDFI, DIAPH3, PHTF2, FANK1, WDR45B, BHLHA15, RITA1, AGPAT1, NR4A1,
ABHD16A, NONO, POLE3, BCO1, SP110, MPRIP, TRIB2, COMT, SGCE, DNASE1L3, COG2, MAST3, RPAP2, PGM5, ENAM, CNNM4, PAFAH1B2, ARHGEF18, TCEAL7, WAC, SFSWAP, AGXT, DYNLRB2, ANPEP, DHX33,
HYAL1, GTF2E2, ARHGAP17, LRRC40, MRPS16, CALHM2, MMADHC, PDC, KRT79, DCTN5, SERPINA1, CNOT10, NLRX1, GNL3, CCDC77, FAM20B, WIPI1, TUFT1, ENOX1, RHEBL1, BANP, CSTPP1, GAST, ANXA13, MUC6,
RNF144B, VTI1B, OR4B1, RAD51AP1, RTN1, MFAP2, CENPB, GUK1, LNX2, SH3YL1, STMN4, CAPG, MTERF4, PLA2G15, ATAD1, GABRB2, CA4, ISCA1, B3GNT3, CHMP7, COL22A1, SAV1, CLDN18, CAAP1, PFAS,
FAM110A, GGA1, SQOR, CORT, EPHA5, PSMB8, HOXC12, CCL21, FXR2, RSBN1, PCED1B, NCBP3, FIZ1, ELOVL3, RICTOR, ZMYND11, RNASEK, RMDN2, DHX32, ARHGAP45, AAR2, PROZ, IFI44L, IL24, C1RL,
BTBD3, KCNK5, FAHD1, CENPH, NFIX, DYNC1LI1, STIM1, CIMAP2, LENEP, HMG20A, ESCO2, SERPINA9, MAPK7, XXYLT1, TAOK1, RCE1, MED13L, UBL7, GCA, TMEM116, GNMT, CCDC125, SLC36A2, TDRD3, SAR1A,
MTMR12, KCNE4, SLC25A35, DDB2, KIAA1191, SIRT3, RFX7, EPB41L2, TCL1A, BMP15, MYNN, FAM32A, LRRC42, NOC4L, SOBP, CCDC198, ATF7IP2, GABRA5, COMMD3, ZFP28, SMPD2, RABIF, G3BP1, YIPF4, NMD3,
ANG, CILK1, UBR7, SPATA2L, RRP7A, NSMCE4A, F13B, MAP7, GAMT, MRPL36, MCM5, REXO2, C19orf25, ZFAND6, NR3C1, DPYD, MAFB, HNRNPLL, LOXL3, ARHGAP24, GLE1, WDR83, TIMM17B, TWSG1, GDF6,
HTRA3, DGAT2, MOCS3, PALM, ZNF608, RNPC3, PRSS23, TNFRSF17, NNMT, EGFL7, ELP2, CHSY1, NDUFAF4, E2F7, SORCS2, SHOC1, CORO1A, KCTD13, PES1, MTG2, POP1, RPUSD1, FGD2, AVPI1, EBI3,
TERT, NUDT15, EIF3I, JADE1, PRR23A, MYLIP, BPIFB4, CLEC1B, SMPD4, ATP1B1, UHRF1, ELK4, OXSM, OR1L6, CRYBG1, MRPL30, EXOSC7, IFFO2, AHR, TIA1, SDHC, PHLDA1, ADA, MAD2L2, PPP1R16B,
TIMMDC1, RCC1, STRC, CDK5R2, PHF14, PIP5K1A, PIK3R6, TRAFD1, NCK2, ZNF410, JAML, GAL3ST1, SETD4, C9orf152, RSU1, EXOSC10, PANK1, NCK1, SNX24, NPEPPS
